microRNA set: REG4
Species: Homo sapiens
Database: miEAA, miRTarBase mature

microRNAs (12):
hsa-miR-4524a-3p hsa-miR-1249-5p hsa-miR-7106-5p hsa-miR-3185 hsa-miR-363-3p hsa-miR-6825-5p hsa-miR-24-3p hsa-miR-4524b-3p hsa-miR-765 hsa-miR-9500 hsa-miR-6797-5p hsa-miR-4779
